# Noonan syndrome-like disorder with loose anagen hair ORPHA:2701

Organism: Homo sapiens
Source: Enrichr library Orphanet Augmented 2021
Set type: genes associated with a disease
Resource: http://www.orphadata.org/

Genes (100):
- ABHD13 (abhydrolase domain containing 13)
- ABI1 (abl interactor 1)
- ACAP2 (ArfGAP with coiled-coil, ankyrin repeat and PH domains 2)
- AFTPH (aftiphilin)
- AP5M1 (adaptor related protein complex 5 subunit mu 1)
- APPL1 (adaptor protein, phosphotyrosine interacting with PH domain and leucine zipper 1)
- ARB2A (ARB2 cotranscriptional regulator A)
- ARL5A (ARF like GTPase 5A)
- ARMC8 (armadillo repeat containing 8)
- ATE1 (arginyltransferase 1)
- BLTP3B (bridge-like lipid transfer protein family member 3B)
- BROX (BRO1 domain and CAAX motif containing)
- CAB39 (calcium binding protein 39)
- CAPZA2 (capping actin protein of muscle Z-line subunit alpha 2)
- CCDC186 (coiled-coil domain containing 186)
- CCSER2 (coiled-coil serine rich protein 2)
- CDC73 (cell division cycle 73)
- CRBN (cereblon)
- CSNK1G3 (casein kinase 1 gamma 3)
- CUL5 (cullin 5)
- DCUN1D1 (defective in cullin neddylation 1 domain containing 1)
- DNAJB14 (DnaJ heat shock protein family (Hsp40) member B14)
- DPP8 (dipeptidyl peptidase 8)
- EPS15 (epidermal growth factor receptor pathway substrate 15)
- ERBIN (erbb2 interacting protein)
- FBXL3 (F-box and leucine rich repeat protein 3)
- FBXO3 (F-box protein 3)
- FGFR1OP2 (FGFR1 oncogene partner 2)
- FNIP1 (folliculin interacting protein 1)
- FOXN2 (forkhead box N2)
- FYTTD1 (forty-two-three domain containing 1)
- GABPA (GA binding protein transcription factor subunit alpha)
- GNA13 (G protein subunit alpha 13)
- GPBP1 (GC-rich promoter binding protein 1)
- HIPK3 (homeodomain interacting protein kinase 3)
- KLHL28 (kelch like family member 28)
- LIN7C (lin-7 cell polarity scaffold C)
- LYSMD3 (LysM domain containing 3)
- MARCHF7 (membrane associated ring-CH-type finger 7)
- MIER1 (MIER1 transcriptional regulator)
- MKLN1 (muskelin 1)
- MORC3 (MORC family CW-type zinc finger 3)
- MTMR6 (myotubularin related protein 6)
- MYNN (myoneurin)
- NEK7 (NIMA related kinase 7)
- OSBPL8 (oxysterol binding protein like 8)
- PCMTD1 (protein-L-isoaspartate (D-aspartate) O-methyltransferase domain containing 1)
- PGGT1B (protein geranylgeranyltransferase type I subunit beta)
- PHF20L1 (PHD finger protein 20 like 1)
- PJA2 (praja ring finger ubiquitin ligase 2)
- PNPLA8 (patatin like domain 8, phospholipase A2)
- POLK (DNA polymerase kappa)
- PPM1A (protein phosphatase, Mg2+/Mn2+ dependent 1A)
- PPP1CB (protein phosphatase 1 catalytic subunit beta)
- PPP1R12A (protein phosphatase 1 regulatory subunit 12A)
- PPP1R2 (protein phosphatase 1 regulatory inhibitor subunit 2)
- PPP4R2 (protein phosphatase 4 regulatory subunit 2)
- PPP4R3B (protein phosphatase 4 regulatory subunit 3B)
- PTEN (phosphatase and tensin homolog)
- RAB18 (RAB18, member RAS oncogene family)
- RAB21 (RAB21, member RAS oncogene family)
- RC3H1 (ring finger and CCCH-type domains 1)
- RIOK3 (RIO kinase 3)
- RNF6 (ring finger protein 6)
- RO60 (Ro60, Y RNA binding protein)
- SAMTOR (S-adenosylmethionine sensor upstream of mTORC1)
- SCYL2 (SCY1 like pseudokinase 2)
- SEPTIN7 (septin 7)
- SHOC2 (SHOC2 leucine rich repeat scaffold protein)
- SLC25A46 (solute carrier family 25 member 46)
- SNX13 (sorting nexin 13)
- SP3 (Sp3 transcription factor)
- SPAST (spastin)
- SPOPL (speckle type BTB/POZ protein like)
- STAM2 (signal transducing adaptor molecule 2)
- STXBP3 (syntaxin binding protein 3)
- TAX1BP1 (Tax1 binding protein 1)
- TBC1D15 (TBC1 domain family member 15)
- TBC1D23 (TBC1 domain family member 23)
- TENT2 (terminal nucleotidyltransferase 2)
- TMF1 (TATA element modulatory factor 1)
- TRIM23 (tripartite motif containing 23)
- TTC33 (tetratricopeptide repeat domain 33)
- UBE2D3 (ubiquitin conjugating enzyme E2 D3)
- UBE2Q2 (ubiquitin conjugating enzyme E2 Q2)
- UBE2W (ubiquitin conjugating enzyme E2 W)
- UBR1 (ubiquitin protein ligase E3 component n-recognin 1)
- UBXN4 (UBX domain protein 4)
- UFL1 (UFM1 specific ligase 1)
- USP38 (ubiquitin specific peptidase 38)
- USP47 (ubiquitin specific peptidase 47)
- VCPIP1 (valosin containing protein interacting protein 1)
- WASHC4 (WASH complex subunit 4)
- XRN1 (5'-3' exoribonuclease 1)
- YTHDF3 (YTH N6-methyladenosine RNA binding protein F3)
- ZBTB1 (zinc finger and BTB domain containing 1)
- ZFAND6 (zinc finger AN1-type containing 6)
- ZNF148 (zinc finger protein 148)
- ZNF644 (zinc finger protein 644)
- ZNF654 (zinc finger protein 654)
